# mitotic spindle disassembly

Organism: Dictyostelium discoideum
Source: Gene Ontology annotations
Aspect: biological process
Evidence codes: IBA biological aspect of ancestor

The controlled breakdown of the spindle during a mitotic cell cycle.

Genes annotated directly (2):
- DDB_G0282215 (AAA ATPase domain-containing protein): involved in, IBA
- DDB_G0282241 (hypothetical protein): involved in, IBA

Identifier: GO:0051228
Synonyms: mitotic spindle breakdown; mitotic spindle catabolism; mitotic spindle degradation; spindle breakdown during mitosis; spindle degradation during mitosis; spindle disassembly during mitosis
Parent terms: is a mitotic spindle organization; is a spindle disassembly
